P2X purinoceptor 1 (P2RX1)
Therapeutic Target Database, literature-reported target

Gene: P2RX1
Synonyms: Purinergic receptor 1; P2X1
Function: Ligand-gated ion channel with relatively high calcium permeability. Binding to ATP mediates synaptic transmission between neurons and from neurons to smooth muscle. Seems to be linked to apoptosis, by increasing the intracellular concentration of calcium in the presence of ATP, leading to programmed cell death (By similarity).

Drugs by highest clinical status
Investigative: MRS 2219 (modulator (allosteric modulator)); NF023 (antagonist); NF449 (antagonist); Ip5I (antagonist); TNP-ATP (antagonist); BzATP (agonist); L-betagamma-meATP (agonist)
